Transcription factor: Prdm16 (PR domain containing 16)
Species: Mus musculus
Database: DoRothEA, low-confidence levels D and E
Confidence scale: A (highest, curated) to E (lowest, predicted from motifs or co-expression)

Confidence E, positive mode of regulation (518):
A830018L16Rik, Aadat, Aatk, Abi3bp, Abr, Acan, Acsf2, Acss1, Acss3, Acta2, Actc1, Adam23, Adam33, Adamts10, Adcy4, Adcy5, Adcy9, Add1, Adgrb3, Adgrl3, Adra1a, Adra1b, Adra1d, Adra2c, Afap1l1,
Afap1l2, Agrn, Agtr1a, Agtr1b, Ak5, Akap6, Alcam, Amigo2, Angptl7, Ankrd34c, Ano2, Aoc3, Arhgap29, Arhgef10, Arhgef10l, Arhgef15, Arhgef17, Arhgef25, Arhgef40, Art3, Arvcf, Asap2, Asb2, Aspa, Asxl3,
Atp10a, Atp13a4, Atp1a2, Atp1b2, Atp2a3, Atp2b2, Atp8b2, B4galnt1, B4galnt3, B4galnt4, Baalc, Bahcc1, Bcam, Bhlhe22, Bmx, Brsk2, C1qtnf2, Ca8, Cables1, Cabp1, Cacna1a, Cacna1c, Cacna1h, Cadm3, Calhm2,
Camk2a, Carns1, Casq2, Cav1, Cav3, Cavin1, Ccdc3, Ccdc9b, Cd34, Cdh19, Cdh24, Cdh5, Cdh6, Cdk18, Cgnl1, Clec3b, Clu, Cmtm5, Cnn1, Cnrip1, Cntfr, Col18a1, Col4a3, Col6a2, Col8a1,
Coro2b, Crip2, Cry2, Csdc2, Cspg4, Csrp1, Csrp2, Ctnna3, Cuedc1, Cx3cl1, Cyp4x1, Cystm1, Daam2, Dab1, Dab2ip, Dach2, Dact3, Dbndd2, Ddr2, Dgkd, Dgkg, Dhh, Dkk3, Dlc1, Dlgap4,
Dmgdh, Dmpk, Dmwd, Dpysl3, Drp2, Dstn, Dusp26, Ebf1, Ebf2, Ecrg4, Ecscr, Edil3, Ednra, Egfl7, Ehbp1l1, Elmo1, Eln, Entpd3, Entrep1, Epb41l2, Epha3, Eps8l2, Erbb2, Erbb3, Erg,
Esam, Esrrb, Eya2, Fads3, Fam124a, Fam149a, Fam181b, Fat3, Fbxl7, Fez1, Fgd5, Fgfr1, Fhl5, Fign, Flna, Flnc, Fmnl3, Foxc1, Foxc2, Foxd2, Foxd3, Foxl1, Foxp4, Foxs1, Frem1,
Frk, Frmd3, Fry, Fxyd1, Galnt1, Galnt16, Gata6, Gdf7, Gdpd2, Gfra2, Gfra3, Ggt7, Gja5, Gli3, Glis2, Gnao1, Gpc6, Gpr173, Gpr20, Gpr26, Gprc5b, Gria3, Grid1, Grik3, Grik5,
Grip2, Grk5, Gucy1a1, Gucy1b1, Heg1, Heph, Hey1, Hey2, Heyl, Hmcn2, Hrc, Hrh2, Hspa12a, Hspa12b, Hspg2, Htr1b, Htr4, Hyal1, Idh2, Igfbp6, Igfbp7, Igsf9b, Il17b, Il17d, Inpp5a,
Inpp5j, Insc, Irag1, Itga10, Itga3, Itga7, Itga8, Itgb4, Itih3, Itpr1, Jag1, Jam2, Jph2, Kank2, Kazald1, Kbtbd12, Kcna5, Kcnab1, Kcnj12, Kcnma1, Kcnmb1, Kcnmb4, Kcnq4, Kcnt1, Kif7,
Kirrel1, Klhl30, L1cam, Lama5, Larp6, Lbh, Ldb3, Lgi4, Lgr6, Lhfp, Lims2, Lingo1, Lmo2, Lmod1, Lpar1, Lpcat4, Lrp5, Lrrc10b, Lrrc4b, Lsmem2, Ltbp1, Ltbp4, Lvrn, Mafk, Magi1,
Mal, Man2b2, Map2, Map4, Mapre2, Mcam, Mef2c, Meox2, Mgat4c, Mical1, Mlph, Mprip, Mpz, Mrgprf, Msrb3, Mtarc2, Myef2, Myh11, Myl9, Mylk, Myo3a, Myoc, Myocd, Myom1, Myoz1,
Myrf, Nacad, Nalf1, Nav2, Ncs1, Ndrg4, Nes, Ngef, Niban1, Nkain2, Nkd1, Notch3, Nova2, Npas4, Npnt, Npr1, Nptxr, Npy1r, Nrgn, Nrip2, Nrn1, Nrxn1, Nrxn2, Nt5dc3, Ntf3,
Ntm, Ntn4, Ntrk2, Ntrk3, Nudt4, Nxph3, Oca2, Opcml, Or51e2, Otc, P2rx1, Pacsin3, Pak3, Parm1, Pcdh10, Pcsk2, Pde1a, Pde1b, Pde1c, Pde3a, Pde4c, Pde5a, Pdgfrb, Pdlim7, Pdzrn3,
Pdzrn4, Pear1, Pgm5, Phactr1, Phldb1, Phldb2, Pi16, Pknox2, Plac9, Plcb4, Pld5, Plec, Plekhg3, Pln, Pls3, Plxnb3, Pmepa1, Pmp22, Podxl, Popdc1, Ppfia2, Ppp1r12b, Ppp1r12c, Ppp1r14a, Ppp1r26,
Ppp1r9a, Ppp2r2b, Prex2, Prima1, Prkg1, Procr, Prph, Prrt2, Prrx1, Prune2, Ptp4a3, Ptprb, Ptprr, Rasgef1c, Rasgrf2, Rasl12, Rbfox2, Rbm24, Rbpms, Rbpms2, Rcan2, Reep1, Reln, Rem1, Rerg,
Rergl, Rgl3, Rgma, Rgs6, Rgs7bp, Rhbdf1, Rhobtb3, Rims3, Rnf112, Rusc2, Rxrg, Ryr2, Ryr3, Samd14, Sbspon, Scara3, Scn1b, Scn3a, Scn7a, Scn9a, Scube3, Sema3b, Sema3e, Sema3g, Sema6d,
Serpini1, Sgca, Sh3rf3, She, Shisa3, Slc12a4, Slc1a7, Slc23a2, Slc25a4, Slc26a10, Slc30a3, Slc35f1, Slc41a2, Slc44a2, Slc51b, Slc60a1, Slco1c1, Slitrk2, Smad3, Smarcd3, Smtn, Sncg, Snta1, Sntb1, Sod3,
Sorbs2, Sorbs3, Sorcs1, Sox6, Sox8, Sparcl1, Specc1, Speg, Sptbn1, Srl, Srpk3, Srrm4, Sstr1, Ssu2, St6galnac1, Stk32a, Stox2, Stum, Sulf1, Susd2, Susd5, Sycp2, Syne1, Synm, Synpo,
Syp, Syt11, Tacc2, Tafa5, Tagln, Tbc1d1, Tbl1x, Tbx18, Tbx2, Tbxa2r, Tcf7l1, Tent5b, Tgfb1i1, Timp2, Tinagl1, Tmc7, Tmod1, Tmprss5, Tnfsf12, Tns1, Tns3, Tox, Tpm2, Trabd2b, Traf5,
Trim36, Trip6, Tspan2, Ttc28, Ttll7, Ttyh1, Unc5c, Vasn, Vim, Vipr2, Wfdc1, Wnk2, Wtip, Xkr4, Zbtb46, Zeb2, Zfp536, Zfp618
